Organism: Homo sapiens
Source: Probes & Drugs

Targets (18):
- MAP4K4 (mitogen-activated protein kinase kinase kinase kinase 4): biochemical pActivity 6.55
- RIPK2 (receptor interacting serine/threonine kinase 2): biochemical pActivity 7.39
- RIPK3 (receptor interacting serine/threonine kinase 3): biochemical pActivity 7.96
- GAK (cyclin G associated kinase): biochemical pActivity 6.3
- ACVR1B (activin A receptor type 1B): inhibitor; biochemical pActivity 7.11
- KDR (kinase insert domain receptor): biochemical pActivity 6.36
- TGFBR2 (transforming growth factor beta receptor 2): inhibitor; biochemical pActivity 6.68
- CSNK1A1 (casein kinase 1 alpha 1): biochemical pActivity 4.71
- TNIK (TRAF2 and NCK interacting kinase): biochemical pActivity 5.92
- MAPK14 (mitogen-activated protein kinase 14): biochemical pActivity 6.31
- CSNK1E (casein kinase 1 epsilon): biochemical pActivity 5.1
- TGFB1 (transforming growth factor beta 1): inhibitor
- MINK1 (misshapen like kinase 1): biochemical pActivity 7.75
- TGFB2 (transforming growth factor beta 2): biochemical pActivity 7.25
- TGFBR1 (transforming growth factor beta receptor 1): inhibitor, modulator; biochemical pActivity 6.76; cellular pActivity 7.04; drug target
- BMPR1B (bone morphogenetic protein receptor type 1B): inhibitor; biochemical pActivity 6.33
- CSNK1D (casein kinase 1 delta): biochemical pActivity 4.79
- COQ8A (coenzyme Q8A): biochemical pActivity 4.91

Compound: GALUNISERTIB
